Organism: Rattus norvegicus
Source: MSigDB C2, Enrichment Map gene sets
Note: members projected from human orthologs

Genes (118):
- Abi1 (abl-interactor 1)
- Abl1 (ABL proto-oncogene 1, non-receptor tyrosine kinase)
- Actn4 (actinin alpha 4)
- Actr2 (actin related protein 2)
- Actr3 (actin related protein 3)
- Afdn (afadin, adherens junction formation factor)
- Arap1 (ArfGAP with RhoGAP domain, ankyrin repeat and PH domain 1)
- Arhgap35 (Rho GTPase activating protein 35)
- Arhgdia (Rho GDP dissociation inhibitor alpha)
- Arpc1b (actin related protein 2/3 complex, subunit 1B)
- Arpc2 (actin related protein 2/3 complex, subunit 2)
- Arpc3 (actin related protein 2/3 complex, subunit 3)
- Arpc4 (actin related protein 2/3 complex, subunit 4)
- Arpc5 (actin related protein 2/3 complex, subunit 5)
- Baiap2 (BAR/IMD domain containing adaptor protein 2)
- Bcar1 (BCAR1 scaffold protein, Cas family member)
- Blk (BLK proto-oncogene, Src family tyrosine kinase)
- Braf (B-Raf proto-oncogene, serine/threonine kinase)
- Cbl (Cbl proto-oncogene)
- Crk (CRK proto-oncogene, adaptor protein)
- Csk (C-terminal Src kinase)
- Cttn (cortactin)
- Dnm2 (dynamin 2)
- Dok1 (docking protein 1)
- Eif2ak2 (eukaryotic translation initiation factor 2-alpha kinase 2)
- Elk1 (ETS transcription factor ELK1)
- Eps8 (EGFR pathway substrate 8, signaling adaptor)
- Fgr (FGR proto-oncogene, Src family tyrosine kinase)
- Fos (Fos proto-oncogene, AP-1 transcription factor subunit)
- Fyn (FYN proto-oncogene, Src family tyrosine kinase)
- Gab1 (GRB2-associated binding protein 1)
- Grb10 (growth factor receptor bound protein 10)
- Grb2 (growth factor receptor bound protein 2)
- Hck (HCK proto-oncogene, Src family tyrosine kinase)
- Hras (HRas proto-oncogene, GTPase)
- Iqgap1 (IQ motif containing GTPase activating protein 1)
- Itgav (integrin subunit alpha V)
- Jak2 (Janus kinase 2)
- Jun (Jun proto-oncogene, AP-1 transcription factor subunit)
- Jund (JunD proto-oncogene, AP-1 transcription factor subunit)
- Kras (KRAS proto-oncogene, GTPase)
- Lck (LCK proto-oncogene, Src family tyrosine kinase)
- Lrp1 (LDL receptor related protein 1)
- Lyn (LYN proto-oncogene, Src family tyrosine kinase)
- Map2k1 (mitogen activated protein kinase kinase 1)
- Map2k2 (mitogen activated protein kinase kinase 2)
- Map2k4 (mitogen activated protein kinase kinase 4)
- Map2k7 (mitogen activated protein kinase kinase 7)
- Mapk1 (mitogen activated protein kinase 1)
- Mapk10 (mitogen activated protein kinase 10)
- Mapk3 (mitogen activated protein kinase 3)
- Mapk8 (mitogen-activated protein kinase 8)
- Mapk9 (mitogen-activated protein kinase 9)
- Myc (MYC proto-oncogene, bHLH transcription factor)
- Myocd (myocardin)
- Nck1 (NCK adaptor protein 1)
- Nck2 (NCK adaptor protein 2)
- Nckap1 (NCK-associated protein 1)
- Nherf1 (NHERF family PDZ scaffold protein 1)
- Nherf2 (NHERF family PDZ scaffold protein 2)
- Nras (NRAS proto-oncogene, GTPase)
- Pak1 (p21 (RAC1) activated kinase 1)
- Pdgfb (platelet derived growth factor subunit B)
- Pdgfrb (platelet derived growth factor receptor beta)
- Pik3cb (phosphatidylinositol-4,5-bisphosphate 3-kinase, catalytic subunit beta)
- Pik3cd (phosphatidylinositol-4,5-bisphosphate 3-kinase, catalytic subunit delta)
- Pik3cg (phosphatidylinositol-4,5-bisphosphate 3-kinase, catalytic subunit gamma)
- Pik3r1 (phosphoinositide-3-kinase regulatory subunit 1)
- Pik3r2 (phosphoinositide-3-kinase regulatory subunit 2)
- Pik3r3 (phosphoinositide-3-kinase regulatory subunit 3)
- Pik3r5 (phosphoinositide-3-kinase, regulatory subunit 5)
- Pik3r6 (phosphoinositide-3-kinase, regulatory subunit 6)
- Pin1 (peptidylprolyl cis/trans isomerase, NIMA-interacting 1)
- Pla2g4a (phospholipase A2 group 4A)
- Plcg1 (phospholipase C, gamma 1)
- Ppp2ca (protein phosphatase 2 catalytic subunit alpha)
- Ppp2r1a (protein phosphatase 2 scaffold subunit A alpha)
- Ppp2r2b (protein phosphatase 2, regulatory subunit B, beta)
- Prkca (protein kinase C, alpha)
- Prkcd (protein kinase C, delta)
- Prkce (protein kinase C, epsilon)
- Pten (phosphatase and tensin homolog)
- Ptpn1 (protein tyrosine phosphatase, non-receptor type 1)
- Ptpn11 (protein tyrosine phosphatase, non-receptor type 11)
- Ptpn2 (protein tyrosine phosphatase, non-receptor type 2)
- Ptprj (protein tyrosine phosphatase, receptor type, J)
- Rab4a (RAB4A, member RAS oncogene family)
- Rab5a (RAB5A, member RAS oncogene family)
- Rac1 (Rac family small GTPase 1)
- Raf1 (Raf-1 proto-oncogene, serine/threonine kinase)
- Rap1a (RAP1A, member of RAS oncogene family)
- Rap1b (RAP1B, member of RAS oncogene family)
- Rasa1 (RAS p21 protein activator 1)
- Rhoa (ras homolog family member A)
- Rps6ka3 (ribosomal protein S6 kinase A3)
- S1pr1 (sphingosine-1-phosphate receptor 1)
- Sfn (stratifin)
- Shc1 (SHC adaptor protein 1)
- Sipa1 (signal-induced proliferation-associated 1)
- Sla (src-like adaptor)
- Sos1 (SOS Ras/Rac guanine nucleotide exchange factor 1)
- Sphk1 (sphingosine kinase 1)
- Src (SRC proto-oncogene, non-receptor tyrosine kinase)
- Srf (serum response factor)
- Stat1 (signal transducer and activator of transcription 1)
- Stat3 (signal transducer and activator of transcription 3)
- Stat5a (signal transducer and activator of transcription 5A)
- Stat5b (signal transducer and activator of transcription 5B)
- Tagln (transgelin)
- Usp6nl (USP6 N-terminal like)
- Vav2 (vav guanine nucleotide exchange factor 2)
- Wasf2 (WASP family member 2)
- Yes1 (YES proto-oncogene 1, Src family tyrosine kinase)
- Ywhab (tyrosine 3-monooxygenase/tryptophan 5-monooxygenase activation protein, beta)
- Ywhae (tyrosine 3-monooxygenase/tryptophan 5-monooxygenase activation protein, epsilon)
- Ywhag (tyrosine 3-monooxygenase/tryptophan 5-monooxygenase activation protein, gamma)
- Ywhah (tyrosine 3-monooxygenase/tryptophan 5-monooxygenase activation protein, eta)
- Ywhaz (tyrosine 3-monooxygenase/tryptophan 5-monooxygenase activation protein, zeta)

Pathway: PID_PDGFRB_PATHWAY
